Organism: Homo sapiens
Source: Harmonizome dataset HuBMAP ASCT+B Augmented with RNA-seq Coexpression
Set type: cell type
Association: gene-cell type associations from curated genetic association studies
Measurement: association by various assays and literature curation

Genes (10):
AQP3 CCR7 CD3D CD4 CD40LG CD8A IL7R LTB NCOR2 TRAT1

Gene set: Bone marrow_CT2_CD4 naive
